# Hypoplasia of the pons

Organism: Homo sapiens
Source: Enrichr library DisGeNET
Set type: genes associated with a disease
Resource: https://www.disgenet.org

Genes (13):
POMGNT1, TSEN54, TOE1, EPG5, LARGE1, FKRP, GMPPB, DOCK7, ASNS, WNT1, VRK1, B3GALNT2, PCLO
